Gene set: PROC
Species: Homo sapiens
Database: Harmonizome dataset Pathway Commons Protein-Protein Interactions
Description: protein C (inactivator of coagulation factors Va and VIIIa). This gene encodes a vitamin K-dependent plasma glycoprotein. The encoded protein is cleaved to its activated form by the thrombin-thrombomodulin complex. This activated form contains a serine protease domain and functions in degradation of the activated forms of coagulation factors V and VIII. Mutations in this gene have been associated with thrombophilia due to protein C deficiency, neonatal purpura fulminans, and recurrent venous thrombosis.[provided by RefSeq, Dec 2009] (NCBI Entrez Gene Database, 5624)
Link: http://www.ncbi.nlm.nih.gov/gene/5624
Set type: interacting protein
Association: protein-protein associations from low-throughput or high-throughput protein-protein interaction data
Measurement: association by data aggregation

Genes (29):
- PF4 (platelet factor 4)
- CSNK2B (casein kinase 2 beta)
- F9 (coagulation factor IX)
- FGB (fibrinogen beta chain)
- MMP15 (matrix metallopeptidase 15)
- GP5 (glycoprotein V platelet)
- PROS1 (protein S)
- PROCR (protein C receptor)
- F2 (coagulation factor II, thrombin)
- FGA (fibrinogen alpha chain)
- FURIN (furin, paired basic amino acid cleaving enzyme)
- FGG (fibrinogen gamma chain)
- CP (ceruloplasmin)
- F11 (coagulation factor XI)
- THBD (thrombomodulin)
- F5 (coagulation factor V)
- F10 (coagulation factor X)
- VWF (von Willebrand factor)
- GP1BA (glycoprotein Ib platelet subunit alpha)
- SERPINA5 (serpin family A member 5)
- F8 (coagulation factor VIII)
- SERPINB6 (serpin family B member 6)
- PF4V1 (platelet factor 4 variant 1)
- GP1BB (glycoprotein Ib platelet subunit beta)
- GGCX (gamma-glutamyl carboxylase)
- F13B (coagulation factor XIII B chain)
- F13A1 (coagulation factor XIII A chain)
- GP9 (glycoprotein IX platelet)
- TK1 (thymidine kinase 1)
